Set: Agammaglobulinemia X-linked type 2
Species: Homo sapiens
Database: Enrichr library Rare Diseases GeneRIF ARCHS4 Predictions
Set type: genes associated with a disease
Resource: https://www.ncbi.nlm.nih.gov/gene/about-generif

Genes (200):
PTPN6, STAT6, IL4R, HLA-H, INPP5D, PTPRC, TNFRSF8, CIITA, SASH3, NCKAP1L, DEF6, FCER2, JAK3, IKZF3, IGHM, FCRLA, HCLS1, ACAP1, CCDC69, RASGRP2, CD48, TLR7, PSD4, MAP4K1, FNBP1,
EBI3, LIMD2, ETS1, SEPTIN6, CD180, CD19, PIK3CD, TLR9, FGD2, NLRC5, ENTPD1, NIBAN3, MYO1G, CTD-2207O23.3, GMFG, CD22, PAX5, AKNA, CD53, ATP2A3, DUSP2, SPIB, RFTN1, TLR10, HLA-B,
ELF1, IL2RG, HLA-DQB1, CYTIP, HLA-A, WAS, TRIM22, SLAMF6, ITK, MOB3A, ARHGEF1, WDFY4, RGS14, TYK2, B2M, RASSF5, RASAL3, CR2, NFATC1, ST6GAL1, ARHGAP30, RUBCNL, CARMIL2, PLEKHA2, HMX3,
CCL22, TAP1, CCDC88B, IRF8, TRAF3IP3, LAPTM5, STK4, PTPN22, BLK, APBB1IP, HLA-E, LY9, CLECL1, ICAM3, POLD4, CCDC88C, AICDA, IRF4, TBC1D10C, ARHGAP4, TMC8, ARHGAP25, DGKA, GCSAM, HLA-DOB,
ARHGAP9, SMAP2, CDC42SE1, SP110, ISG20, P2RY10, BCL2, CD37, IL16, FCMR, IFI16, HLA-DRB1, RP11-330H6.5, HLA-DMB, PRKCB, CXCR5, DENND1C, DENND2D, CD74, TMEM131L, CD79A, ARHGAP45, HLA-DOA, PIK3R6, NCF1,
RUNX3, PSMB9, IL21R, MKNK2, PPP1R16B, CARD11, P2RY8, EVL, SIPA1, IRAG2, HVCN1, CLEC17A, RHOH, GRK2, ZBTB32, PARVG, SPN, MS4A1, CSK, NCF1C, CD70, XXBAC-BPG246D15.9, WNT10A, HLA-DPB1, HSH2D,
CLEC2D, GPR55, IKZF1, FCRL1, LY75, PTK2B, LCP1, RAC2, CD52, DOK3, TFEB, MEF2B, DOCK2, RCSD1, TMC6, LCK, ALOX5, SYK, TAGAP, GPSM3, ANGPTL6, LSP1, ARHGDIB, DOCK8, TNFRSF14,
CYBC1, PTPRCAP, CD79B, GRAP, BTN3A3, CD226, PIM2, CORO1A, SP140, PSMB10, UBALD2, TNFRSF13C, MCOLN2, CYTH1, FMNL1, GMIP, LPXN, SEPTIN1, P2RX5, BTG1, PCED1B, WIPF1, IRF5, SP100, NRROS
